Organism: Homo sapiens
Source: miEAA, miRPathDB Reactome mature

microRNAs (294):
hsa-miR-138-5p, hsa-miR-1185-1-3p, hsa-miR-493-3p, hsa-miR-4653-5p, hsa-miR-4643, hsa-miR-6826-5p, hsa-miR-624-3p, hsa-miR-504-5p, hsa-miR-323a-3p, hsa-miR-586, hsa-miR-92a-3p, hsa-miR-4678, hsa-miR-140-5p, hsa-miR-101-5p, hsa-miR-514b-3p, hsa-miR-425-3p, hsa-miR-615-3p, hsa-miR-494-3p, hsa-miR-892b, hsa-miR-4639-5p, hsa-miR-646, hsa-miR-548at-3p, hsa-miR-664b-3p, hsa-miR-221-3p, hsa-miR-184,
hsa-miR-103a-3p, hsa-miR-33a-5p, hsa-miR-1276, hsa-miR-21-3p, hsa-miR-324-5p, hsa-miR-4729, hsa-miR-488-5p, hsa-miR-30c-5p, hsa-miR-130b-3p, hsa-miR-590-5p, hsa-miR-4295, hsa-miR-185-5p, hsa-miR-30d-3p, hsa-miR-3925-3p, hsa-miR-770-5p, hsa-miR-17-3p, hsa-miR-429, hsa-miR-212-3p, hsa-miR-20b-5p, hsa-miR-4799-5p, hsa-miR-3927-5p, hsa-miR-378a-3p, hsa-miR-4507, hsa-miR-548t-3p, hsa-miR-19a-3p,
hsa-miR-675-5p, hsa-miR-203a-3p, hsa-miR-29a-3p, hsa-miR-425-5p, hsa-miR-224-5p, hsa-miR-106a-5p, hsa-miR-8057, hsa-miR-376c-3p, hsa-miR-584-5p, hsa-miR-4464, hsa-miR-194-5p, hsa-miR-487b-3p, hsa-miR-23b-3p, hsa-miR-1185-2-3p, hsa-miR-197-3p, hsa-miR-4528, hsa-miR-5580-5p, hsa-miR-4302, hsa-let-7a-3p, hsa-miR-27a-3p, hsa-miR-135a-5p, hsa-miR-320b, hsa-miR-4766-5p, hsa-miR-126-3p, hsa-miR-145-5p,
hsa-miR-7162-3p, hsa-miR-6508-5p, hsa-miR-133a-5p, hsa-miR-155-3p, hsa-miR-5692a, hsa-miR-17-5p, hsa-miR-15b-5p, hsa-miR-4465, hsa-miR-515-5p, hsa-miR-514a-3p, hsa-miR-199a-3p, hsa-miR-3940-5p, hsa-miR-301a-5p, hsa-miR-130a-3p, hsa-miR-424-5p, hsa-miR-629-3p, hsa-miR-519b-5p, hsa-miR-628-3p, hsa-miR-518d-5p, hsa-miR-16-5p, hsa-miR-376b-3p, hsa-miR-6756-5p, hsa-miR-196a-5p, hsa-miR-6859-3p, hsa-miR-2861,
hsa-miR-216b-5p, hsa-miR-203a-5p, hsa-miR-4513, hsa-miR-4474-3p, hsa-let-7e-5p, hsa-miR-154-5p, hsa-miR-509-3p, hsa-miR-6076, hsa-miR-519e-5p, hsa-miR-200a-5p, hsa-miR-92a-1-5p, hsa-miR-766-3p, hsa-miR-6074, hsa-miR-6766-5p, hsa-miR-199b-5p, hsa-miR-144-5p, hsa-miR-10b-5p, hsa-miR-708-5p, hsa-let-7c-5p, hsa-miR-205-5p, hsa-miR-19b-3p, hsa-let-7g-5p, hsa-miR-2054, hsa-miR-5696, hsa-miR-744-5p,
hsa-miR-21-5p, hsa-miR-29b-3p, hsa-miR-520c-5p, hsa-miR-6822-3p, hsa-miR-31-5p, hsa-miR-3616-3p, hsa-miR-15a-5p, hsa-miR-155-5p, hsa-miR-1298-5p, hsa-miR-195-5p, hsa-miR-513c-3p, hsa-miR-505-5p, hsa-miR-526b-3p, hsa-miR-491-5p, hsa-miR-125a-5p, hsa-miR-503-3p, hsa-miR-376a-3p, hsa-miR-651-3p, hsa-miR-193b-3p, hsa-miR-382-3p, hsa-miR-548ay-3p, hsa-let-7f-2-3p, hsa-miR-6887-5p, hsa-miR-548aa, hsa-miR-1257,
hsa-miR-503-5p, hsa-miR-30b-5p, hsa-miR-1297, hsa-miR-26a-5p, hsa-miR-7973, hsa-miR-6503-5p, hsa-miR-23a-3p, hsa-miR-219a-1-3p, hsa-miR-6820-5p, hsa-miR-34a-5p, hsa-let-7a-5p, hsa-miR-101-3p, hsa-miR-4748, hsa-miR-3064-3p, hsa-miR-146a-3p, hsa-let-7d-5p, hsa-miR-518f-5p, hsa-miR-8067, hsa-miR-98-3p, hsa-miR-4712-5p, hsa-miR-199a-5p, hsa-miR-574-3p, hsa-miR-6853-3p, hsa-miR-346, hsa-miR-548ap-3p,
hsa-miR-522-5p, hsa-miR-1261, hsa-miR-519c-5p, hsa-miR-301a-3p, hsa-miR-34b-3p, hsa-let-7f-5p, hsa-miR-6757-5p, hsa-miR-153-5p, hsa-miR-152-3p, hsa-miR-301b-5p, hsa-miR-23c, hsa-miR-6795-5p, hsa-miR-133b, hsa-miR-543, hsa-miR-33a-3p, hsa-miR-181c-5p, hsa-miR-518e-5p, hsa-miR-146a-5p, hsa-miR-6850-5p, hsa-miR-181b-5p, hsa-miR-100-5p, hsa-miR-30a-3p, hsa-miR-766-5p, hsa-miR-34b-5p, hsa-miR-331-5p,
hsa-miR-6802-5p, hsa-miR-134-5p, hsa-miR-452-5p, hsa-miR-125b-1-3p, hsa-miR-483-3p, hsa-miR-6731-5p, hsa-miR-301b-3p, hsa-miR-1-5p, hsa-miR-485-3p, hsa-miR-24-3p, hsa-miR-200c-5p, hsa-miR-524-5p, hsa-miR-222-3p, hsa-miR-6126, hsa-miR-1293, hsa-miR-5693, hsa-miR-548as-3p, hsa-miR-214-3p, hsa-miR-181a-5p, hsa-miR-200b-3p, hsa-miR-5003-5p, hsa-miR-106b-5p, hsa-miR-423-3p, hsa-miR-182-5p, hsa-miR-454-3p,
hsa-miR-550a-3p, hsa-miR-3678-3p, hsa-miR-206, hsa-miR-523-5p, hsa-miR-3144-3p, hsa-miR-6512-5p, hsa-miR-6797-3p, hsa-miR-4483, hsa-miR-33b-5p, hsa-miR-202-3p, hsa-miR-3118, hsa-miR-8085, hsa-miR-3191-5p, hsa-miR-6079, hsa-miR-320c, hsa-miR-652-3p, hsa-miR-6855-3p, hsa-miR-30a-5p, hsa-miR-27b-3p, hsa-miR-30e-3p, hsa-miR-6069, hsa-miR-519d-3p, hsa-miR-629-5p, hsa-miR-96-5p, hsa-miR-148a-3p,
hsa-miR-579-3p, hsa-miR-325, hsa-miR-296-3p, hsa-miR-6839-3p, hsa-miR-18a-5p, hsa-let-7b-5p, hsa-miR-302b-3p, hsa-miR-449a, hsa-miR-133a-3p, hsa-miR-20a-5p, hsa-miR-200a-3p, hsa-miR-149-5p, hsa-miR-29c-3p, hsa-miR-125b-5p, hsa-miR-186-5p, hsa-miR-4509, hsa-miR-1287-5p, hsa-miR-760, hsa-miR-671-5p, hsa-miR-6878-5p, hsa-miR-223-3p, hsa-miR-4527, hsa-miR-654-3p, hsa-miR-130a-5p, hsa-miR-34c-5p,
hsa-miR-107, hsa-miR-484, hsa-miR-93-5p, hsa-miR-143-3p, hsa-miR-1179, hsa-miR-3666, hsa-miR-22-3p, hsa-miR-497-5p, hsa-miR-200c-3p, hsa-miR-98-5p, hsa-miR-3121-3p, hsa-miR-5694, hsa-miR-519a-5p, hsa-miR-1825, hsa-miR-4262, hsa-miR-3921, hsa-miR-34a-3p, hsa-miR-4760-3p, hsa-miR-361-5p

microRNA set: Generic Transcription Pathway
